Organism: Candida albicans SC5314
Source: Candida Genome Database phenotype annotations

Genes whose perturbation gives this phenotype (1):
- STB5 (Stb5p): activation, unknown ploidy, classical genetics PMID:30249688

Phenotype: resistance to chemicals: increased (beauvericin)
Parent terms: is a resistance to chemicals: increased
